HIBCH
Homo sapiens, Harmonizome dataset Pathway Commons Protein-Protein Interactions

3-hydroxyisobutyryl-CoA hydrolase. This gene encodes the enzyme responsible for hydrolysis of both HIBYL-CoA and beta-hydroxypropionyl-CoA. Mutations in this gene have been associated with 3-hyroxyisobutyryl-CoA hydrolase deficiency. Alternative splicing results in multiple transcript variants.[provided by RefSeq, May 2010] (NCBI Entrez Gene Database, 26275)

Link: http://www.ncbi.nlm.nih.gov/gene/26275
Set type: interacting protein
Association: protein-protein associations from low-throughput or high-throughput protein-protein interaction data
Measurement: association by data aggregation

Genes (104):
- YWHAE (tyrosine 3-monooxygenase/tryptophan 5-monooxygenase activation protein epsilon)
- PSMB3 (proteasome 20S subunit beta 3)
- CTSD (cathepsin D)
- LGALS3BP (galectin 3 binding protein)
- PEF1 (penta-EF-hand domain containing 1)
- PDCD6 (programmed cell death 6)
- HNRNPAB (heterogeneous nuclear ribonucleoprotein A/B)
- HNRNPDL (heterogeneous nuclear ribonucleoprotein D like)
- ERO1A (endoplasmic reticulum oxidoreductase 1 alpha)
- CALR (calreticulin)
- PDIA6 (protein disulfide isomerase family A member 6)
- TOR1A (torsin family 1 member A)
- PTGES2 (prostaglandin E synthase 2)
- GRB2 (growth factor receptor bound protein 2)
- HNRNPR (heterogeneous nuclear ribonucleoprotein R)
- VPS35 (VPS35 retromer complex component)
- VAT1 (vesicle amine transport 1)
- PLOD1 (procollagen-lysine,2-oxoglutarate 5-dioxygenase 1)
- RMDN1 (regulator of microtubule dynamics 1)
- HNRNPD (heterogeneous nuclear ribonucleoprotein D)
- ALDOA (aldolase, fructose-bisphosphate A)
- PRDX4 (peroxiredoxin 4)
- CLU (clusterin)
- YWHAZ (tyrosine 3-monooxygenase/tryptophan 5-monooxygenase activation protein zeta)
- IRF2BPL (interferon regulatory factor 2 binding protein like)
- NACA (nascent polypeptide associated complex subunit alpha)
- HYOU1 (hypoxia up-regulated 1)
- ALYREF (Aly/REF export factor)
- ABHD10 (abhydrolase domain containing 10, depalmitoylase)
- POFUT1 (protein O-fucosyltransferase 1)
- TAGLN2 (transgelin 2)
- ERP29 (endoplasmic reticulum protein 29)
- PSMB4 (proteasome 20S subunit beta 4)
- S100A4 (S100 calcium binding protein A4)
- HNRNPA1 (heterogeneous nuclear ribonucleoprotein A1)
- SOD2 (superoxide dismutase 2)
- CALM1 (calmodulin 1)
- HSP90AA1 (heat shock protein 90 alpha family class A member 1)
- HEXA (hexosaminidase subunit alpha)
- BTF3 (basic transcription factor 3)
- CCT5 (chaperonin containing TCP1 subunit 5)
- EEF1B2 (eukaryotic translation elongation factor 1 beta 2)
- SYNCRIP (synaptotagmin binding cytoplasmic RNA interacting protein)
- RPS10 (ribosomal protein S10)
- P4HB (prolyl 4-hydroxylase subunit beta)
- NONO (non-POU domain containing octamer binding)
- TAF1 (TATA-box binding protein associated factor 1)
- HSPA1B (heat shock protein family A (Hsp70) member 1B)
- RPLP2 (ribosomal protein lateral stalk subunit P2)
- ILF2 (interleukin enhancer binding factor 2)
- LMNA (lamin A/C)
- H4C6 (H4 clustered histone 6)
- P4HA2 (prolyl 4-hydroxylase subunit alpha 2)
- ELAVL1 (ELAV like RNA binding protein 1)
- TXNDC12 (thioredoxin domain containing 12)
- CMBL (carboxymethylenebutenolidase homolog)
- HNRNPA2B1 (heterogeneous nuclear ribonucleoprotein A2/B1)
- SUMF2 (sulfatase modifying factor 2)
- GLB1 (galactosidase beta 1)
- HSP90B1 (heat shock protein 90 beta family member 1)
- PRDX3 (peroxiredoxin 3)
- RPN2 (ribophorin II)
- FKBP10 (FKBP prolyl isomerase 10)
- NAXE (NAD(P)HX epimerase)
- HSD17B10 (hydroxysteroid 17-beta dehydrogenase 10)
- ANXA2 (annexin A2)
- EIF2S2 (eukaryotic translation initiation factor 2 subunit beta)
- EIF4A1 (eukaryotic translation initiation factor 4A1)
- PRDX6 (peroxiredoxin 6)
- HNRNPH3 (heterogeneous nuclear ribonucleoprotein H3)
- UBC (ubiquitin C)
- PKM (pyruvate kinase M1/2)
- MSN (moesin)
- TOR1B (torsin family 1 member B)
- CFL1 (cofilin 1)
- HNRNPC (heterogeneous nuclear ribonucleoprotein C)
- PCBP2 (poly(rC) binding protein 2)
- MSI2 (musashi RNA binding protein 2)
- TXNDC5 (thioredoxin domain containing 5)
- SUMO2 (small ubiquitin like modifier 2)
- PPIA (peptidylprolyl isomerase A)
- TRAP1 (TNF receptor associated protein 1)
- TKT (transketolase)
- HSPA1L (heat shock protein family A (Hsp70) member 1 like)
- CPS1 (carbamoyl-phosphate synthase 1)
- PDIA4 (protein disulfide isomerase family A member 4)
- ENO1 (enolase 1)
- YWHAB (tyrosine 3-monooxygenase/tryptophan 5-monooxygenase activation protein beta)
- PABPC1 (poly(A) binding protein cytoplasmic 1)
- ANXA5 (annexin A5)
- LDHB (lactate dehydrogenase B)
- SLC25A6 (solute carrier family 25 member 6)
- RAB11B (RAB11B, member RAS oncogene family)
- PGK1 (phosphoglycerate kinase 1)
- H2AX (H2A.X variant histone)
- AIFM1 (apoptosis inducing factor mitochondria associated 1)
- SSBP1 (single stranded DNA binding protein 1)
- MATR3 (matrin 3)
- PARP1 (poly(ADP-ribose) polymerase 1)
- GANAB (glucosidase II alpha subunit)
- HSPA9 (heat shock protein family A (Hsp70) member 9)
- PRKCSH (PRKCSH beta subunit of glucosidase II)
- ACOT1 (acyl-CoA thioesterase 1)
- P3H1 (prolyl 3-hydroxylase 1)
